Organism: Homo sapiens
Source: miEAA, miRTarBase mature

microRNAs (36):
- hsa-let-7a-5p
- hsa-let-7b-3p
- hsa-let-7c-5p
- hsa-let-7g-5p
- hsa-miR-128-3p
- hsa-miR-138-5p
- hsa-miR-155-5p
- hsa-miR-196a-5p
- hsa-miR-221-3p
- hsa-miR-224-5p
- hsa-miR-26a-1-3p
- hsa-miR-26b-5p
- hsa-miR-30a-5p
- hsa-miR-30b-5p
- hsa-miR-30c-5p
- hsa-miR-30d-5p
- hsa-miR-30e-5p
- hsa-miR-34a-5p
- hsa-miR-363-3p
- hsa-miR-3680-3p
- hsa-miR-374a-5p
- hsa-miR-375-3p
- hsa-miR-382-5p
- hsa-miR-421
- hsa-miR-4666b
- hsa-miR-5011-3p
- hsa-miR-548n
- hsa-miR-562
- hsa-miR-582-5p
- hsa-miR-6076
- hsa-miR-6124
- hsa-miR-651-3p
- hsa-miR-6797-3p
- hsa-miR-885-5p
- hsa-miR-888-5p
- hsa-miR-98-5p

microRNA set: CASP3
